phosphopantothenate--cysteine ligase activity
Macaca mulatta, Gene Ontology annotations

Catalysis of the reaction: CTP + (R)-4'-phosphopantothenate + L-cysteine = CMP + diphosphate + (R)-4'-phosphopantothenoyl-L-cysteine. Cysteine can be replaced by some of its derivatives.

Identifier: GO:0004632
Synonyms: phosphopantothenate-cysteine ligase activity; phosphopantothenoylcysteine synthetase activity
Parent terms: is a acid-amino acid ligase activity
Aspect: molecular function
Evidence codes: IBA biological aspect of ancestor; IEA electronic annotation

Genes annotated directly (1):
- PPCS (phosphopantothenoylcysteine synthetase): enables, IBA; IEA
